Organism: Homo sapiens
Source: Harmonizome dataset HMDB Metabolites of Enzymes
Set type: metabolite
Association: protein-metabolite associations by manual literature curation
Measurement: association by literature curation

Genes (34):
- CD36 (CD36 molecule (CD36 blood group))
- DGAT1 (diacylglycerol O-acyltransferase 1)
- CEL (carboxyl ester lipase)
- CPT2 (carnitine palmitoyltransferase 2)
- DGAT2 (diacylglycerol O-acyltransferase 2)
- PLB1 (phospholipase B1)
- PNLIPRP1 (pancreatic lipase related protein 1)
- LIPG (lipase G, endothelial type)
- MGLL (monoglyceride lipase)
- P4HB (prolyl 4-hydroxylase subunit beta)
- MOGAT2 (monoacylglycerol O-acyltransferase 2)
- LPL (lipoprotein lipase)
- APOC3 (apolipoprotein C3)
- LIPC (lipase C, hepatic type)
- PNPLA4 (patatin like domain 4, phospholipase and triacylglycerol lipase)
- APOE (apolipoprotein E)
- SLC27A1 (solute carrier family 27 member 1)
- MOGAT1 (monoacylglycerol O-acyltransferase 1)
- CPT1B (carnitine palmitoyltransferase 1B)
- CPT1A (carnitine palmitoyltransferase 1A)
- PNLIPRP2 (pancreatic lipase related protein 2 (gene/pseudogene))
- LIPE (lipase E, hormone sensitive type)
- PNLIP (pancreatic lipase)
- APOA4 (apolipoprotein A4)
- MTTP (microsomal triglyceride transfer protein)
- MOGAT3 (monoacylglycerol O-acyltransferase 3)
- APOA1 (apolipoprotein A1)
- APOA5 (apolipoprotein A5)
- LIPA (lipase A, lysosomal acid type)
- LIPF (lipase F, gastric type)
- CETP (cholesteryl ester transfer protein)
- APOB (apolipoprotein B)
- PNPLA3 (patatin like domain 3, 1-acylglycerol-3-phosphate O-acyltransferase)
- CES1 (carboxylesterase 1)

Set: TG(24:1(15Z)/o-18:0/18:3(9Z,12Z,15Z))
Link: http://www.hmdb.ca/metabolites/HMDB52390
